PBMC-L2-CD56-dim Natural Killer
Homo sapiens, Enrichr library Azimuth 2023

Set type: marker genes of a cell type
Resource: https://azimuth.hubmapconsortium.org/

Genes (9):
- PRF1 (perforin 1)
- TRDC (T cell receptor delta constant)
- KLRF1 (killer cell lectin like receptor F1)
- FCER1G (Fc epsilon receptor Ig)
- SPON2 (spondin 2)
- NKG7 (natural killer cell granule protein 7)
- TYROBP (transmembrane immune signaling adaptor TYROBP)
- GZMB (granzyme B)
- FGFBP2 (fibroblast growth factor binding protein 2)
